Disease: autosomal dominant hypocalcemia 2
Species: Homo sapiens
Database: GenCC gene-disease validity submissions
Identifier: MONDO:0014146

Genes (1):
- GNA11 (G protein subunit alpha 11): moderate (autosomal dominant, Ambry Genetics); strong (autosomal dominant, Genomics England PanelApp) PMID:23222959 PMID:26729423; strong (autosomal dominant, Labcorp Genetics (formerly Invitae)) PMID:23222959 PMID:23802516; strong (autosomal dominant, PanelApp Australia) PMID:23802516 PMID:23802536
